cell chemotaxis
Sus scrofa, Gene Ontology annotations

The directed movement of a motile cell guided by a specific chemical concentration gradient. Movement may be towards a higher concentration (positive chemotaxis) or towards a lower concentration (negative chemotaxis).

Identifier: GO:0060326
Parent terms: is a chemotaxis; is a cell migration; part of cellular response to chemical stimulus
Child terms with annotated genes: leukocyte chemotaxis (74); endothelial cell chemotaxis (5); smooth muscle cell chemotaxis (1)
Aspect: biological process
Evidence codes: IBA biological aspect of ancestor; IEA electronic annotation; ISS sequence or structural similarity

Genes annotated directly (1):
- KIT (KIT proto-oncogene, receptor tyrosine kinase): involved in, ISS

Genes annotated directly: involved in, IBA; IEA (5):
CCR6, CXCL12, CXCR4, ELMO2, PDGFRB

Genes annotated directly: involved in, IEA (36):
A0A286ZQ00, AGTR1, ARHGEF16, ARRB2, AZU1, BIN2, CCL1, CCL11, CCL17, CCL20, CCL21, CCL24, CCL25, CCL26, CCL28, CCL5, CCL8, CCN3, CX3CL1, CXCL14, EPHA2, EPHB1, GPR183, HBEGF, HGF,
HMGB2, HOXB9, LEF1, LOC100516039, LOC110260932, PDGFB, PDGFRA, PIP5K1A, PLCB2, PLXNB3, PRKCQ

Genes annotated directly: involved in, IBA (25):
- A0A5G2QVF6
- ACKR2 (atypical chemokine receptor 2)
- ACKR3 (atypical chemokine receptor 3)
- BDKRB2 (bradykinin receptor B2)
- CCL14 (C-C motif chemokine ligand 14)
- CCL3L1 (chemokine (C-C motif) ligand 3-like 1)
- CCR1 (C-C motif chemokine receptor 1)
- CCR2 (C-C motif chemokine receptor 2)
- CCR4 (C-C motif chemokine receptor 4)
- CCR5 (C-C motif chemokine receptor 5)
- CCR8 (C-C motif chemokine receptor 8)
- CCR9 (C-C motif chemokine receptor 9)
- CCRL2 (C-C motif chemokine receptor like 2)
- CX3CR1 (C-X3-C motif chemokine receptor 1)
- CXCR3 (C-X-C motif chemokine receptor 3)
- CXCR5 (C-X-C motif chemokine receptor 5)
- CXCR6 (C-X-C motif chemokine receptor 6)
- DEFB4A (defensin, beta 1)
- ELMO3 (engulfment and cell motility 3)
- GPR25 (G protein-coupled receptor 25)
- LOC110257049 (beta-defensin 130B-like)
- LOC110257188
- RAC3 (Rac family small GTPase 3)
- SPAG11 (sperm associated antigen 11)
- XCL1 (chemokine (C motif) ligand 1)

Further genes annotated to more specific terms (65):
CCL4 FLT1 SLC12A2 CCL22 CYP7B1 LOC100124654 PTPRO LOC100525396 MSMP NRP1 TRPM4 LOC100520680 CCL19 SBDS PLA2G1B PPIA CCL2 CKLF TRPM2 A0A8W4F6C3 CCL16 CXCL9 NINJ1 AMCF-II PIKFYVE
S100A9 LOC100737180 CHGA CXCL11 PPBP PPIB ITGB2 ALOX5 CCL27 TNFSF11 CXADR TGFB2 S100A8 CXCL2 A0A287BFR1 VEGFA TAFA4 GBF1 HSD3B7 GAS6 CH25H SCG2 JAML CXCL8 GPR35
PTN LOC100515345 RAB13 SYK GAB1 CXCL16 CXCL10 ANXA1 CXCL13 EDNRB GPR15LG DPEP1 MDK EDN2 LOC110260995
